ncRNA catabolic process (GO:0034661)
Danio rerio, FishEnrichr library GO Biological Process 2018

Set type: genes annotated to a Gene Ontology biological process

Genes (13):
dis3, dis3l, dis3l2, exosc2, exosc3, exosc4, exosc5, exosc6, exosc7, exosc8, exosc9, lin28ab, rnaset2
